Organism: Mus musculus
Source: MSigDB 2026.2.Mm, Mammalian Phenotype Ontology

Members (10):
- Insyn1 (inhibitory synaptic factor 1)
- Prrt2 (proline-rich transmembrane protein 2)
- Zdhhc3 (zinc finger, DHHC domain containing 3)
- Snap91 (synaptosomal-associated protein 91)
- Ncoa7 (nuclear receptor coactivator 7)
- Arid1b (AT-rich interaction domain 1B)
- Ptprt (protein tyrosine phosphatase receptor type T)
- Clstn2 (calsyntenin 2)
- Clptm1 (cleft lip and palate associated transmembrane protein 1)
- Susd4 (sushi domain containing 4)

Set: MP_ABNORMAL_INHIBITORY_SYNAPSE_MORPHOLOGY
any structural anomaly in a synapse in which an action potential in the presynaptic cell reduces the probability of an action potential occurring in the postsynaptic cell
Exact source: MP:0020358
